Gastro-enteropancreatic neuroendocrine tumor
Homo sapiens, Enrichr library Rare Diseases AutoRIF ARCHS4 Predictions

Set type: genes associated with a disease
Resource: https://amp.pharm.mssm.edu/geneshot/

Genes (200):
ABL1, ACIN1, ACTN4, ADIPOR2, AFF4, AKT1, AKT1S1, ANAPC2, ANKRD52, AP1B1, AP3D1, APH1A, ARFGAP1, ARFGEF2, ARHGAP35, ARHGEF11, ASXL1, ATN1, ATP1A1, ATRN, ATXN2L, ATXN7L3, BAG6, BLTP2, BRD2,
CABIN1, CALR, CANT1, CARM1, CCAR2, CDC42BPB, CEP170B, CERS2, CHERP, CHMP4B, CLCN7, CLPTM1, CLTC, CLUH, CMTR1, CNOT1, CNOT3, CPSF7, CTNND1, DDB1, DIDO1, DNAJC5, DNM2, DOT1L, DVL3,
DYNC1H1, EEF2, EIF3B, EIF4G1, ERF, FAM120A, FAM168B, FBXL19, GAK, GANAB, GATAD2A, GBF1, GCN1, GLUD1, GNB1, GPR107, GTF3C1, HCFC1, HDLBP, HIRA, HMGXB3, HNRNPL, HNRNPUL1, HTT, HUWE1,
HYOU1, ILF3, INCENP, INF2, INPPL1, INTS1, ISY1-RAB43, ITPR3, KDM5C, KHNYN, KHSRP, LAMP1, LARP1, LMNB1, LMNB2, LONP1, LRP5, LRRC59, LSS, MAZ, MCM3AP, MGAT4B, MINK1, MLEC, MOGS,
NACC1, NCOR2, NDST1, NELFB, NEURL4, NFE2L1, NOMO1, NOMO2, NOP9, NPLOC4, NUCB1, NUMA1, OGFR, P4HB, PACSIN2, PCNX3, PDIA4, PHRF1, PIEZO1, PKD1P1, PLCB3, PLCG1, PLEKHM2, PLXNB2, POLR2A,
POM121, PPP6R1, PRKCSH, PRPF19, PRPF8, PRR12, PRRC2A, PRRC2B, PSMD3, PTBP1, PTPA, PTPN23, RAB35, RAD23B, RAI1, RANGAP1, REXO1, RNF40, RP11-958N24.1, RPTOR, RRBP1, RUSF1, SBF1, SCAF1, SDF4,
SEC16A, SEC61A1, SEMA4G, SENP3, SEPTIN9, SETD1A, SKI, SLC39A14, SLC39A7, SLC4A2, SLC7A1, SMG5, SMPD4, SNRNP200, SPTAN1, SPTBN1, SRCAP, SREBF2, SRRM2, STRN4, SUPT5H, SUPT6H, SURF4, SYMPK, TAF15,
TAOK2, TBC1D9B, TCF20, TGOLN2, TJP2, TM9SF3, TM9SF4, TMEM63B, TRAF7, TRAPPC10, TRIM28, TRIP12, TRRAP, TTYH3, U2AF2, UBA1, UBE3C, UBR4, UPF1, USP19, VAV2, ZC3H7B, ZDHHC5, ZNF768, ZSWIM8
